Compound: ANDROGRAPHOLIDE
Species: Homo sapiens
Database: Probes & Drugs

Targets (4):
- CYP3A4 (cytochrome P450 family 3 subfamily A member 4): biochemical pActivity 4.8
- MEN1 (menin 1): biochemical pActivity 4.4
- KMT2A (lysine methyltransferase 2A): biochemical pActivity 4.4
- RORC (RAR related orphan receptor C): biochemical pActivity 4.9
